Organism: Mus musculus
Source: DoRothEA, low-confidence levels D and E
Confidence scale: A (highest, curated) to E (lowest, predicted from motifs or co-expression)

Confidence E, negative mode of regulation (816):
Hook2, Epha1, Mycl, Fam120c, Pla2g10, Atp10b, Trappc9, Clip1, Cmtm2a, Epha10, Serpinb3a, Lman2l, Nbeal2, Il20rb, Mab21l3, Serpinb3b, Pdia4, 4930562C15Rik, Pole4, Slc28a2b, Cdc20, Prune2, Dlc1, Plekhg5, Rab8a,
Rreb1, 2310022B05Rik, Cyp3a59, Rita1, Sirt2, Pla2g4d, Pacsin1, Gstcd, Duox2, Gcnt3, Ttf2, Arid3b, Spmip9, Trap1, Myh8, Pgbd1, Mtfr1, Rpf2, Rhbg, Rnf222, Tmprss11a, Mapkapk3, Rasef, Meak7, Vars2,
Npffr1, Plekhg6, Ttll12, Sulf1, Wdr62, Gabrb3, Synj2, Slc6a11, Anks4b, Mroh1, Gale, Crybg2, Limk2, Dpep1, Rap1gap2, Slc15a1, Gfod1, Tyrp1, Plk1, Smpd2, Card14, Prdm15, Dennd1c, Eogt, Cemip,
Coro2a, Coxfa4l3, Esrp2, Rnf223, Greb1, Crybg1, Hnrnpa1, Inava, Gsdmc4, Kndc1, Fcrl2, Hmga1b, Foxn1, Myh14, Atp2c2, Ugt1a10, Grb7, Phyhip, Cacna1b, Suox, Klhl26, Hnrnpdl, Exog, Ttc7b, Mrpl33,
Smad2, Ino80c, Tmem45b, Gabrp, Ttc39a, Gnai1, F12, Bicdl1, Trappc11, Cers3, Il11, Xlr5b, Inpp5b, Ccpg1, Tbc1d2, Aldh3b3, Kazn, Ugt1a9, Adss1, Zfp296, Vdr, Srd5a1, Itga7, Acer1, Slc1a5,
Gldn, Hmga1, Perm1, Fxyd3, Gpm6a, Arhgap32, Zmynd11, Cysrt1, Pkib, Serpinb5, Sack1h, Igf2bp3, Plet1, Cdc23, Ift38, S100a16, Trmu, Ticam1, Cldn4, Mink1, Akr1b10, Mob4, Clca2, Ces2c, Exph5,
Mal2, Cyp3a16, Prkx, Hip1r, Spink5, Pla2g4e, Lpar5, Sptbn2, Cyp3a13, Rhbdf2, Nid1, Hnf1a, Clk4, Dctn6, Nsmf, Rnf149, Eid1, Wnk3, Aldh3a1, Zdhhc13, Niban3, Tektip1, Dazap1, Prom2, Lratd1,
Hhla1, Sh3bp1, Spint1, Selenbp1, Abcc4, Znrf2, Gipc1, Sack1c, Irf6, Dlx3, Aldh1l1, B3galt5, Eya2, Antkmt, Klk12, Dbn1, Capg, Tmprss2, Gpm6b, En2, Cyth1, Slc13a5, Tspan10, Gsg1, Slc30a3,
Mpzl3, Ccdc198, Adap1, Hrg, Knl1, Ckmt1, Cldn3, Sack1b, Rab11fip4, Slc51a, Gyg1, Lnx1, Zfp341, Ifit3b, Dgka, Gypa, Iqank1, Elmo3, Strc, Lsg1, Ing5, Rspo4, Efna3, Cfap43, Aspg,
Pof1b, Gbp8, Atp5pf, Igsf3, Prrg2, Osbpl1a, Arhgap27, Ifnlr1, Hkdc1, Vsig1, Cdca4, Mia2, Abcg5, Ggt6, Gip, Sdc1, Mnmip1, Carhsp1, Ppp1r13l, Mcrip1, Ngly1, Tmem134, Degs2, Rpgrip1, Ppp1r14c,
Skp1, Has3, 2610528J11Rik, Dapl1, Dnmbp, P3h2, Sh3pxd2b, Fundc2, Sh3bp2, Large2, Syngap1, Prc1, Slc4a11, Nadsyn1, Plekhh1, Dydc1, Ccdc57, Selenoi, Grm5, Sdc3, Smim10l1, Fermt2, Creg2, Grap2, Stard10,
Ugt1a8, Zc3h11d, Tfap2a, Mymk, Gna15, Atp1b4, Clcnkb, Zbtb8b, Gjb5, E2f2, Jmy, Glb1l3, Sugp2, Or6c1, Cyp3a41a, Pde6a, Usp6nl, Spry1, Tnk2, Jup, Rab25, Cenpm, Cbr3, Abca13, Serpinb3c,
Cwh43, Hdac4, Cavin2, Cenpi, Xlr5c, Abcc3, Myo19, Tysnd1, Plec, Ifit3, Zfp185, Pccb, Trabd, Barx2, Crybb1, Sdhaf1, Tet3, Gsdmc, Calml3, Avpr2, Galnt13, Cbfa2t3, Casp8, Pkp3, Or1f19,
Dstn, Rfx5, Uvssa, Ms4a5, Cyp3a11, Ccdc92, Dmkn, Chtop, Xlr5a, Ptk6, Arhgap36, Gtpbp3, Mapk8ip3, Nherf1, Nwd1, Stpg3, Olfm1, Adgra1, Serpinb12, Tkfc, Slc28a2, Il16, Cdhr1, Slc33a2, Dsp,
U2af1, Or6c1b, Pomt1, Nectin4, Gbp10, Tspo, Grhl2, Capn1, Nop14, Alox12, Tmem91, Plch2, Pak6, Onecut1, Sack1f, Hmgcl, Gbp9, Fgfr3, Rnf43, Gsdmc2, Elf3, Zfyve21, Yod1, Pip5k1c, Ssh3,
Tlcd1, Dsc2, Muc6, Lpar3, Larp6, Tgfa, Capns2, Rapgefl1, Parva, Slc16a3, Cyp3a57, Dapp1, Tmprss13, Ptcd3, Dhrs1, Cyp20a1, Senp1, Camta1, Marveld3, Il18, Dennd2c, Stmn1, Pcx, Gpi1, Orc6,
Prss50, Ly6d, Ovol1, Pde2a, Camsap3, Nlrp12, Cyp4f37, Tmem212, Kctd1, Kcna7, Pglyrp4, Sack1e, Txn1, Acbd7, Uts2, Fam184b, Prss22, Ppp1r12c, Nuak2, Gpx2, Kmt5c, Sycp2l, Fjx1, Slc12a8, Fat2,
Ppp1r12b, Epcip, Crtc3, Lad1, Ncln, Chlsn, Pclaf, Capn12, Vgll4, Pggt1b, Eps8l2, Gga1, Svop, Aldh1a3, Eif3h, Mars1, Med12, Adtrp, Krt32, Jade1, Fgd1, Ndufaf7, Fbxw5, Ephx3, S100a14,
Tmem79, Acrbp, Nipal1, Akr1b8, Zyg11a, Cstb, Irf4, Tle5, Krtcap3, Sgpp2, Dpm2, Akr1b7, Galnt3, Draxin, Cttn, Rhod, Foxm1, Ell3, Vav3, Rcan1, Cfap74, Ttc22, Kpna3, Cdk6, Ly6h,
Snx24, Armh3, Nkpd1, Msrb3, Tmc6, Tmprss4, Msh5, Krt34, 4931414P19Rik, Arhgap45, Kif26a, Gjb2, Gak, Trim29, Top3a, Cftr, Larp4b, Rhcg, Sag, Apoc2, Usp43, Mkrn2os, Polr2k, Als2cl, Coq4,
Gprc5c, Ces2b, Cd164l2, Kdf1, 5031439G07Rik, Rpl29, Phlpp2, Prss27, Macroh2a1, Mras, Raet1e, Trim72, Ppp1r16a, Aldh3b2, B4galnt3, Ncbp3, P2ry2, Pkmyt1, Reep4, Slc37a1, Psca, Slfn14, Mgat4b, Pkp1, Zfp750,
Espn, Nectin1, Mgst2, Rab3il1, Dnah3, Cmtm2b, Cd7, Ppp1ca, Bnipl, Cpa4, Acot9, Ugt8a, Tfeb, Nmt2, Cxadr, Wdr19, Ccdc120, Bean1, Cyp4f17, Gmppa, Slc2a7, Slc23a1, Bicra, Cdh3, Pidd1,
Ces2a, Thoc3, Hecw1, Atp13a4, Lrrc23, Sack1g, Slc17a5, Eif3c, Cfl2, Krt15, Serpinb3d, Slc39a2, Aacs, Mfap3l, Lypd3, Spint2, Gtf3a, Tex101, Dsg3, Usp36, Usp11, Ces2e, Kif4, Itgam, Zmym6,
Krt5, Ano9, Celsr1, Tmem240, Met, Wnt7b, Baiap2l1, Hspd1, Zp3, Gbp11, Slc4a8, Foxp3, Rab3b, Slc6a9, Thop1, Tcp11, Wdr91, Tpd52l2, Tvp23b, Rnf216, B4galnt2, Duox1, Ehmt1, Aldh4a1, Lrrc26,
Tssk3, Cited2, Tacstd2, Myocd, Otop2, Selenbp2, Fhdc1, Clcnka, Cpeb1, Crybb3, Pla2g4f, Psd4, Efna4, Pard6g, Nt5c, Sds, Slc6a8, Lpar2, F11r, Tmem238, Ube2q2, Kcnk6, Prtn3, Klhdc4, Serinc5,
Cyp4f13, Tet2, Stap2, Gmfg, Sapcd2, Tjp3, Birc5, Marveld2, Foxa1, Mark2, Arhgap8, Gpr15lg, Galnt12, Syncrip, Plb1, Sema4a, Macc1, Dqx1, Ldhal6b, Rhov, Cnksr1, Rpe, Il1f9, Mapk13, Sec14l1,
Xkr9, Nlrp2, Fads6, Zcchc14, Stxbp2, Klc3, Lmntd2, Dnpep, S100a2, Kcmf1, Tfr2, Sytl1, Exd1, Mfn1, L3mbtl1, Tnni2, Cfap97d1, Rad9a, Gipr, Ces2g, Arap1, Cdh1, Plin3, Grk4, Il31,
Slc26a10, Mrfap1, Phb1, Cyp4f16, Mab21l4, Pax9, Pex26, Map3k9, Mei1, Cdcp1, Acot10, Acad8, Cnr2, Gjb3, Nphs1, Elapor1, Abi2, Lrrc56, Bspry, Coro7, Raet1d, Rgs12, Mapk3, Rhbdl2, Unc13a,
Tef, Atn1, Ulbp1, Ces2f, Adgrf1, Oplah, Cyp3a44, Il13, Rps6kl1, Ccdc126, Anxa8, Phf24, Src, Rgs9, Trp63, Sdcbp2, Cfhr1, Gsdmc3, Cdc42bpg, Ska1, Ap1s3, Sybu, Ms4a10, Gramd2a, Dsc3,
Eps8l1, Vcf2, Gbp4, Smagp, Brsk2, Zik1, Rbm3, Ippk, Adpgk, Hspbp1, Cyp3a25, Gucy1a2, Gda, Kcnj15, Ccnb2, Stil, Nhsl3, Brsk1, Igsf9, Bola2, Selenoo, Scmh1, Ncbp1, C2cd2, Zfp78,
St14, Dnajc15, Tmem154, Liph, Iapp, Tnfrsf18, Ciart, Pglyrp3, Lamb3, Rbfox1, Gbp6, Rdh12, Ikzf1, Rpusd3, Abr, Dnajc22, Slc25a22, Jmjd1c, Enoph1, Ccno, Plpp2, Daglb, Nccrp1, Ppp2r3d, Arrdc1,
Bcl2l14, Cdk5r1, AI661453, Cyb5r3, Traf4, Hook1, Adnp2, Pes1, Trp73, Hgh1, Cox6b2, Tmem184a, Ezh2, Atp6v1c2, Abtb3, Acss1, B3gnt6, Slc9a4, Katna1, Rcc2, Arl16, Tuba8, Pik3r4, Pkd2l2, Krt78,
Rasal1, Scn2a, Cyp3a41b, Irx4, Gprin2, Mkrn1, Parvb, Pfkl, Sfn, Usp46, Ltb4r2, Ctnnd1, Hmgcr, Usp49, Upk1b, Ca5a

Transcription factor: Hes2 (hes family bHLH transcription factor 2)
